Organism: Homo sapiens
Source: miEAA, miRTarBase mature

microRNAs (3):
- hsa-miR-193b-3p
- hsa-miR-26b-5p
- hsa-miR-941

microRNA set: ARMC7
